Organism: Homo sapiens
Source: ChEA3 tissue library, pancreas
Content: genes co-expressed with the factor in samples of this tissue

Co-expressed genes (299):
NKX2-4, CDH4, PAGE3, KLRG2, EQTN, UPP1, SPMIP9, EPGN, DSC3, DSG3, GPCPD1, AREG, SERPINB5, RP11-885L14.1, RP11-1217F2.1, LAMA3, KRT16P5, FAM25A, PKP1, RP11-417L14.1, RP11-742D12.1, LAMC2, GSDME, IL1A, KRT16P4,
LGALS7, KPLCE, HSPA5, CTB-60B18.23, LAMB3, CAPN14, FBN2, TMOD3, OTOP2, RP11-1100L3.4, SOX15, POU4F1, CYCSP49, FLNB, SERPINB2, GRAMD2A, RP11-467I20.3, TRIB3, RP11-137D19.1, CDH3, CSTA, AC103563.3, KLHL35, RNF225, GRHL3,
IRF6, AC005094.2, ZBED2, ATP5MC1P6, CCBE1, SLC6A15, RP3-455J7.3, ATP12A, RNASE7, AMOTL2, TNFAIP3, SASH1, FOXG1, HES2, HMGCS1, RAB38, HMGN1P3, SLC25A6P1, SUN3, EPHA6, RP6-43L17.2, CDK17, EVC2, MYCL, ARHGEF4,
DSE, RP11-448N11.2, BTG3P1, CYCSP26, CAMSAP2, HNRNPA1P32, PLD5, FGD6, RP3-334F4.2, ACSL3, RP11-5N19.3, RP4-777G9.1, OSBP2, TNFRSF10B, CYP27B1, PHACTR3, ANXA3, CDKN2B, NUAK2, NDUFB11P1, EGFR, AGAP14P, TOP1, DUSP5, SLC6A2,
SLC22A1, WASF4P, POLR3D, EEF1A1P26, RHOD, TMSB10, RPL12P34, EEF1G, RP11-569G9.7, PI4K2A, RP11-359E7.3, RPL4P2, KCNG1, RCC2, KRT18P50, PKP2, TENT5B, FZD5, ADGRL3, RP11-334L9.1, TPBG, IRX4, SLC20A2, TAFA3, EEF1A1P34,
OR10S1, RPL18P11, GPR62, RPL4, CDH6, VPS4B, RPS8P10, PDIA4, INTS4P2, RP11-700P18.1, FZD2, ARL5B, UBE2V1P8, CTD-2583A14.9, JAG1, FBLN1, THSD4, LRRN4, NPFFR2, AJUBA, FRMD6, HOXA1, CALU, HSP90B1, GLTP,
CXADRP1, FSCN1P1, ASB1, MICAL2, JMJD7, GLDC, RAD1P2, RP11-1033H12.3, NLRP3P1, ZNF532, PCDHA11, AC104308.2, DSTNP4, SMC1B, RP11-141P6.1, RP11-618P13.1, CRLS1, COL4A6, RP11-589C21.1, VEZT, NEDD4L, SEC23A, PCDHA12, CLDN6, GPR87,
RP11-378J18.10, PLS3, RP4-800G7.3, C1orf74, PAWR, SCDP1, RND3, DUSP7, NPPB, NMRK2, RP11-712C7.2, NPC1, AMOTL1, PTPRZ1, CDH2, PABPC4L, EVC, LAMA1, IQCJ-SCHIP1, CNR1, EFEMP1, GSK3B, DSC2, CT62, PPP4R1,
CLCN6, ZBTB39, GASK1B, EEF1GP8, RP11-161N3.3, TBX20, KDM6A, CTD-2063L20.1, RP11-261C10.7, KEL, LAMB1, AFAP1L1, AC098831.4, GPR161, KRT18P9, PRICKLE1, RP11-478C6.5, AC092570.3, HS6ST2, CCN1, GJB3, TLCD4, RP11-501H19.2, ACTG1P23, SLITRK6,
RP11-263K19.8, SP8, MEX3C, PRKAB2, KIAA1671, RPL12P2, STEAP1B, STARD4, CRISPLD1, DIPK2A, SMOC2, ARID3B, GJA1, CCNJL, DPYSL3, SMTNL2, OR7E103P, FHL1, RP11-288C17.1, PLEKHA8, MBOAT2, PDIA6, GADD45A, FREM2, SLC2A3,
THBD, RP11-507E23.1, YAP1, SLC35A2, RPL34P18, ELAVL2, IGF2BP1, AC226119.4, LYPD1, ADAM17, ZFP64, COL4A5, NEFH, ADGRF4, RTTN, SLC16A1, RP11-415I12.2, DSG2, SLC25A5P9, YBX1P2, C7orf57, NUAK1, ZIC1, APBB2, RPS4XP7,
KDM4A, KDM5B, HMGCR, MEX3A, NETO1, BMP2, ACTC1, RPS27P26, RARB, TCF12, RP11-510I6.3, TET3, PPP3CA, LRRN1, KRT18P45, EPHB4, AC104131.1, NR2E3, CSNK2A1, TPMTP3, RPS2P2, USP53, ARHGAP42P2, PRSS35

Transcription factor: BNC1 (basonuclin zinc finger protein 1)
